Organism: Homo sapiens
Source: miEAA, GO Annotations indirect mature

microRNAs (96):
- hsa-let-7b-5p
- hsa-miR-101-3p
- hsa-miR-1200
- hsa-miR-124-3p
- hsa-miR-1257
- hsa-miR-1271-3p
- hsa-miR-1273h-5p
- hsa-miR-1285-3p
- hsa-miR-144-3p
- hsa-miR-149-3p
- hsa-miR-155-5p
- hsa-miR-15b-3p
- hsa-miR-1827
- hsa-miR-1910-3p
- hsa-miR-1976
- hsa-miR-219b-3p
- hsa-miR-2467-3p
- hsa-miR-26b-5p
- hsa-miR-302f
- hsa-miR-30b-3p
- hsa-miR-3166
- hsa-miR-3174
- hsa-miR-3187-5p
- hsa-miR-3192-5p
- hsa-miR-340-3p
- hsa-miR-3612
- hsa-miR-3689a-3p
- hsa-miR-3689b-3p
- hsa-miR-3689c
- hsa-miR-3714
- hsa-miR-377-5p
- hsa-miR-378a-3p
- hsa-miR-3910
- hsa-miR-3945
- hsa-miR-4253
- hsa-miR-4257
- hsa-miR-4279
- hsa-miR-4311
- hsa-miR-4324
- hsa-miR-4326
- hsa-miR-455-3p
- hsa-miR-455-5p
- hsa-miR-4684-5p
- hsa-miR-4722-3p
- hsa-miR-4728-5p
- hsa-miR-4764-5p
- hsa-miR-4785
- hsa-miR-4790-3p
- hsa-miR-486-5p
- hsa-miR-490-3p
- hsa-miR-498-5p
- hsa-miR-506-3p
- hsa-miR-5186
- hsa-miR-5187-5p
- hsa-miR-5189-5p
- hsa-miR-544b
- hsa-miR-548an
- hsa-miR-548c-3p
- hsa-miR-550a-3-5p
- hsa-miR-550a-5p
- hsa-miR-550b-2-5p
- hsa-miR-5582-5p
- hsa-miR-568
- hsa-miR-582-5p
- hsa-miR-6086
- hsa-miR-612
- hsa-miR-615-3p
- hsa-miR-6499-3p
- hsa-miR-650
- hsa-miR-6511a-5p
- hsa-miR-6516-5p
- hsa-miR-660-3p
- hsa-miR-6721-5p
- hsa-miR-6727-3p
- hsa-miR-6728-5p
- hsa-miR-6747-3p
- hsa-miR-6779-5p
- hsa-miR-6780a-5p
- hsa-miR-6785-5p
- hsa-miR-6791-3p
- hsa-miR-6799-5p
- hsa-miR-6808-5p
- hsa-miR-6827-3p
- hsa-miR-6829-3p
- hsa-miR-6836-3p
- hsa-miR-6860
- hsa-miR-6862-5p
- hsa-miR-6869-5p
- hsa-miR-6883-5p
- hsa-miR-6893-5p
- hsa-miR-7106-5p
- hsa-miR-7152-5p
- hsa-miR-7161-3p
- hsa-miR-7851-3p
- hsa-miR-873-5p
- hsa-miR-940

microRNA set: short-chain fatty acid catabolic process (GO:0019626)
